Organism: Mus musculus
Source: RegNetwork

Targets (24):
Arnt, Atp6v0c, C2cd2l, Ccdc102a, Ccr7, Coq5, Crhr1, Ehmt2, Fst, Hmbox1, Hnrnpl, Ilk, Lrrtm1, Mchr1, Mkks, Nrxn2, Pbx1, Pde6d, Per1, Prr13, Psenen, Psma6, Ring1, Snx12

Regulator: mmu-miR-30c-1-3p
